Organism: Rattus norvegicus
Source: Alliance of Genome Resources disease annotations
Evidence codes: IEA electronic annotation

Associated genes (1):
- Myo1e (myosin IE): implicated via orthology, IEA based on MYO1E (Hsa)

Disease: focal segmental glomerulosclerosis 6
A focal segmental glomerulosclerosis that has material basis in an autosomal recessive mutation of the MYO1E gene on chromosome 15q22.2.
Identifier: DOID:0111131
Synonyms: FSGS6; MYO1E-RELATED CONDITION
Parent terms: is a autosomal recessive disease; is a focal segmental glomerulosclerosis
